Organism: Nakaseomyces glabratus CBS 138
Source: Gene Ontology annotations
Aspect: biological process
Evidence codes: IEA electronic annotation

Genes annotated directly (1):
- SLT2 (mitogen-activated serine/threonine-protein kinase SLT2): acts upstream of or within, IEA

GO term: positive regulation of calcium ion import across plasma membrane
Any process that activates or increases the frequency, rate or extent of calcium ion import across plasma membrane.
Identifier: GO:1905665
Synonyms: up regulation of calcium ion import across plasma membrane; up-regulation of calcium ion import across plasma membrane; upregulation of calcium ion import across plasma membrane
Parent terms: is a positive regulation of calcium ion import; is a positive regulation of calcium ion transmembrane transport; is a regulation of calcium ion import across plasma membrane
Regulates: positively regulates calcium ion import across plasma membrane
